GO term: regulation of cell morphogenesis
Species: Gallus gallus
Database: Gene Ontology annotations
Description: Any process that modulates the frequency, rate or extent of cell morphogenesis. Cell morphogenesis is the developmental process in which the shape of a cell is generated and organized.
Identifier: GO:0022604
Parent terms: is a regulation of anatomical structure morphogenesis
Regulates: regulates cell morphogenesis
Child terms with annotated genes: regulation of cell shape (52); positive regulation of cell morphogenesis (11); regulation of neuron projection arborization (4); regulation of dendrite extension (11); regulation of platelet formation (1); regulation of lamellipodium morphogenesis (6)
Aspect: biological process
Evidence codes: IEA electronic annotation

Genes annotated directly: involved in, IEA (7):
CNTN2, LOC107049717, FERMT2, BCL9L, LOC121108098, FMNL1, FMNL2

Further genes annotated to more specific terms (83):
ANKRD27, ANXA1, ARHGAP18, BVES, C15orf62, CAPRIN2, CDC42EP1, CDC42EP2, CDC42EP3, CDC42EP4, COCH, CORO1B, CPNE9, CRK, CSF1R, CUX2, DBN1, DLG1, DMTN, DNMBP, ENPP2, ERMN, EZR, FBXW8, FES,
FGR, FYN, FZD4, HCK, HEXB, ITSN2, KANK1, KDR, KIT, LOC101748755, LOC107056274, MAP3K13, MKLN1, MOV10, MSN, MUL1, MYH10, MYO10, MYO9A, NF2, NF2L, NTRK2, OBSL1, OSTN, P2RY1,
PAFAH1B1, PALM, PALM2AKAP2, PALMD, PARK2, PARVA, PARVB, PARVG, PLXNB2, PLXNB3, PLXND1, PRKDC, PTK2B, RAB21, RAC1, RAC2, RASAL1, RDX, RELN, RHOBTB1, RHOG2, RIMS1, RREB1, SEMA3E, SEMA4D,
SLC9A3R1, SRC, SS18L1, SYNE3, SYT17, SYT4, TBCCD1, VIL1
